# cryopyrin-associated periodic syndrome

Organism: Homo sapiens
Source: GenCC gene-disease validity submissions

Genes (1):
- NLRP3 (NLR family pyrin domain containing 3): definitive (autosomal dominant, Illumina) PMID:11992256 PMID:12032915

Identifier: MONDO:0016168
